Gene set: TCF7L2_ENCODE
Species: Homo sapiens
Database: Enrichr library ENCODE and ChEA Consensus TFs from ChIP-X
Set type: target genes near binding peaks of a transcription factor in ChIP experiments

Genes (583):
MYCL, ING1, ZNF441, ALG9, SARS1, DISP3, IQCH, RAP1GDS1, ZSCAN9, ST7, TLE6, TMEM51, RRAGA, MYO9B, DCLRE1B, PANK1, MPC2, NAA50, TMEM60, LGR5, GPAT4, MAP3K1, NUP155, ATOH8, CCT2,
AP5M1, RAVER1, COQ7, PEX1, TAGLN2, RABEP2, CEP57, TNRC18, HSPB6, KIF13A, CLASP1, LOC100505782, DHRS4L1, SIAH1, CEP63, FAM3C, PDE4A, ZNF747, TRIP13, ZBED5, ANO6, ANAPC13, CFAP20, UBN1, DSP,
PDLIM5, UXT, SLC4A2, HSD17B11, JMY, SRD5A3, EXOC5, CTIF, CCDC82, SMAD3, CNOT8, EFNA1, S100A10, INCENP, SLC25A10, FAM76B, MTF2, SPRED2, TAF15, STIL, ZNF503-AS1, PAAF1, CNOT1, ZNF443, IER5L,
SMARCC1, MNX1, RBM15, TMEM123, IRAK4, RNF24, POLG, HIVEP1, ATR, TMOD1, TBCD, TBX3, AP2B1, GLYR1, DDB1, TMEM165, DDRGK1, ABHD2, CPPED1, CUEDC2, MC1R, MIR4792, SMARCA4, SWSAP1, RFX1,
MEIS2, GPATCH2, STARD4, SEC24C, LOC643770, ZNF142, LRRC49, ARHGAP31, PPP1R3E, SNX15, QPCTL, CHMP4C, OTUD5, IMMT, STK3, CCDC38, HEXB, ATP1B3, PANX1, PEMT, WDR74, IST1, GLA, CCND1, OS9,
FGFBP3, FBXL8, GGH, PDIA4, MRTFA, HNRNPA3, MREG, MTX3, MTR, ZNF449, PROSER3, AGFG2, ZNF451, ANP32A, ETNK1, MRPL46, SERPINB1, RNF44, RAB12, MYO10, SUFU, SEMA3C, HINT3, UBALD2, SSR2,
NRBP1, ATP6V1A, PRPF8, SPATA17, C15orf61, INO80C, LINC00339, IFFO1, TRAF4, YAF2, RESF1, CHD2, BCL6, MESD, PAXBP1, KRABD5, TGS1, AGTPBP1, MIR3193, SLC38A2, TXNDC17, ZNF503-AS2, MED1, DDIT3, UBR4,
UBA3, KRIT1, AP4B1, VTN, HES1, AMOTL2, NDC1, KIAA0753, CD320, HMCN1, PMVK, ARHGEF12, NR1D1, CDK17, ARNT, RPL37, CEP44, SH3BGRL2, OLMALINC, PRPF38B, C2CD2L, SLC7A6, SLC35E2B, ZNRF3, MIR933,
TRUB2, NBPF1, RFX3, MIR3175, SPC24, SLC30A1, TRMT13, PGAP2, CDK5, ATF1, PIM1, TMEM177, ZMIZ1, SLC35E4, FTL, RHOBTB3, SINHCAF, VPS33B, DPF3, DUSP4, MIR935, METTL16, SHC1, PLEKHA8, EDN1,
MT1X, XK, KIF5B, NAB1, PPID, CFAP68, WWTR1-AS1, AAGAB, ID2, LINC01465, RBBP9, APPBP2, LRP1, PRKAB2, COX20, TCF7L2, SLC25A28, NKIRAS1, MIR4258, ZKSCAN5, PCNP, FAM222A, IGBP1, FAM53C, WRAP53,
PLD1, PATL1, MIR3913-2, SNX16, PSMB7, CHRAC1, SUV39H2, JPT2, LINC02817, ID1, C10orf88, ETV4, CLASP2, DLG1, SRSF6, LRRC58, CALCOCO2, NUF2, TTC38, AK3, SKA2, LOC100507564, CYB5R4, ARPP19, DUSP6,
CSNK1A1, DKK1, KAT5, H2BC11, PFDN4, LHX4, SNX17, SH3RF2, ZNF775, C9orf72, YOD1, DNAJC27, SMAD6, HNRNPUL1, ADK, RELL1, DCXR, NUDT15, RBM6, MAP3K7, HSPA4, SZRD1, CXXC5, LOC344967, KNSTRN,
CDK6, USF1, SRSF1, SNAI2, LRIG2, ATP1B1, HEXIM1, MIR4734, DAP, SMURF2, H4C16, WWP1, ST7-OT4, NFE2L2, WASF2, NOG, RNF5P1, IKBKE, AKT2, MIR3913-1, NFATC4, HROB, EPCIP-AS1, CCDC88A, VPS13C,
PLEKHA8P1, REPIN1, LMAN1, ANKRD46, IDH1, TMEM33, HNRNPH3, RHEBL1, PUS10, PIP5K1A, CHST11, PCBP1-AS1, FDXACB1, IRAK1BP1, HSF2BP, ANKIB1, SLC7A11, CXXC1, TRIO, PPIH, MYO1B, SHC3, FUNDC2, CISD1, LINC00273,
SPPL2A, TLE3, NOS1AP, TMEM51-AS1, DNAJC27-AS1, RBM48, ACTR1A, TRADD, XPO1, NDUFB11, SLC25A14, INKA2, FNIP1, PCBP1, MLLT6, ROCK2, AOPEP, HEBP2, TNFRSF19, PHOSPHO1, ZNF799, POGK, PAICS, MOB4, NELFCD,
SP5, SASS6, ARRDC1-AS1, EIF2B4, RNU4ATAC, COQ4, AMDHD1, MINDY2, ARHGAP5, TCF7, INTS9, AURKA, MAML1, RGS5, ARID2, ZNF292, RRBP1, MDM4, TMX4, BCS1L, DUSP10, PRDX5, PSD3, EIF1, FMNL2,
NSA2, HAUS8, SMIM13, TCF3, COA4, PHLDA1, RRP1B, DYNC1I2, DRC9, ARID3B, H2AC11, TIAL1, THAP10, SLC11A2, NR4A2, FBXO8, KLF6, RPS27, RBM10, NUP160, VMAC, NARF, FANK1, HECTD1, YAP1,
RP9P, NATD1, RBSN, MIRLET7I, OGG1, MAGED2, ZNF703, SNRPD2, FRAS1, MAGOH, TKFC, ATP5PF, EHMT1, CSTF1, PPAT, CKS1B, TMEM161A, TIGD5, HPS3, OGDH, ACTB, DCAF6, USP9X, GLDC, TINF2,
ITGB1, ELK4, FZD9, AXIN2, SOCS2, CLK1, SNRPC, TAF8, ATG2A, MRPL16, DDX20, RNASEH1, RAB3IP, JRKL, LOC440600, TMEM192, SUPT4H1, MGST3, HDAC8, AP3M1, SRP54, RCOR3, SCML1, PSMA6, TMEM68,
MRPS11, AGPAT1, DGKD, PHTF2, TMEM41B, TRMT112, EPAS1, MBD6, RPL15, KLHDC10, FLJ13224, BBS9, RBM25, PPP2R5E, CALM2, UBE2D2, EEF1D, SARM1, CDIPT, ING3, PTGFRN, PLGRKT, NFYC, PCBP2, PBLD,
EMSY, GFM2, THAP1, RTCB, PUS7L, SORBS1, PHLDB3, LARP4, SMIM29, DEPDC4, CATSPER2P1, IDI1, ZNF675, SMPD3, CHST15, PPM1K, RP1L1, PRR11, HNRNPH2, GOSR2, SLC2A4, DIAPH2, CD55, SCAF11, PLCG1,
PDIA3, CDK5R1, NDUFA11, ZBTB11, ARSB, TP53, N4BP2, NELFA, ZNF688, OPA3, SEC22C, FKBP14, FAM204A, TES, TMBIM6, PEX13, ST7-AS1, PPP1R12B, ZNF219, SNAPC4, ZNF823, GABPA, BRD9, NEK2, LMLN,
TUBGCP5, BAZ2B, HNRNPLL, TCP11L1, LIN54, NMT1, XKRX, SCYL2, SGPP1, ATF2, DCAKD, SLC25A36, ZWINT, ANKRD30BL, NKTR, TSHZ1, UBL7, NUP98, SAMHD1, ADAT1, ZNF503, SCFD2, TSKU, APTX, NXF1,
BIRC6, HMBOX1, KIF2A, PSMD8, FDFT1, CDC5L, IPMK, PUM3
